Organism: Homo sapiens
Source: miEAA, NPInter mature

microRNAs (148):
- hsa-miR-4762-3p
- hsa-miR-1269b
- hsa-miR-584-3p
- hsa-miR-103a-2-5p
- hsa-miR-4739
- hsa-miR-6502-3p
- hsa-miR-4755-3p
- hsa-miR-548ah-3p
- hsa-miR-6505-3p
- hsa-miR-106a-3p
- hsa-miR-1976
- hsa-miR-548c-3p
- hsa-miR-30e-3p
- hsa-miR-4758-3p
- hsa-miR-6085
- hsa-miR-548h-5p
- hsa-miR-3620-5p
- hsa-miR-504-5p
- hsa-miR-4656
- hsa-miR-3136-3p
- hsa-miR-4429
- hsa-miR-1233-5p
- hsa-miR-4676-3p
- hsa-miR-369-3p
- hsa-miR-3200-5p
- hsa-miR-1226-3p
- hsa-miR-4714-3p
- hsa-miR-4700-3p
- hsa-miR-606
- hsa-miR-548d-5p
- hsa-miR-520e-3p
- hsa-miR-6513-5p
- hsa-miR-5682
- hsa-miR-449c-5p
- hsa-miR-4493
- hsa-miR-520c-3p
- hsa-miR-182-3p
- hsa-miR-1234-3p
- hsa-miR-3122
- hsa-miR-4650-3p
- hsa-miR-374b-3p
- hsa-miR-377-3p
- hsa-miR-302a-3p
- hsa-miR-767-3p
- hsa-miR-4695-3p
- hsa-miR-5009-5p
- hsa-miR-548ak
- hsa-miR-452-3p
- hsa-miR-374a-3p
- hsa-miR-548ay-5p
- hsa-miR-4716-3p
- hsa-miR-5008-3p
- hsa-miR-513a-3p
- hsa-miR-454-3p
- hsa-miR-4692
- hsa-miR-365b-3p
- hsa-miR-3194-3p
- hsa-miR-365a-3p
- hsa-miR-3152-3p
- hsa-miR-548au-3p
- hsa-miR-3163
- hsa-miR-138-2-3p
- hsa-miR-302b-3p
- hsa-miR-194-5p
- hsa-miR-3617-3p
- hsa-miR-487a-3p
- hsa-miR-146a-3p
- hsa-miR-936
- hsa-miR-1915-3p
- hsa-miR-301a-3p
- hsa-miR-183-3p
- hsa-miR-548am-3p
- hsa-miR-192-3p
- hsa-miR-3692-3p
- hsa-miR-3680-3p
- hsa-miR-5195-3p
- hsa-miR-19b-1-5p
- hsa-miR-526b-3p
- hsa-miR-3941
- hsa-miR-486-3p
- hsa-miR-532-3p
- hsa-miR-1468-5p
- hsa-miR-320d
- hsa-miR-548o-3p
- hsa-miR-302d-3p
- hsa-miR-2116-3p
- hsa-miR-5582-3p
- hsa-miR-623
- hsa-miR-4713-5p
- hsa-miR-3179
- hsa-miR-4452
- hsa-miR-495-3p
- hsa-miR-5197-3p
- hsa-miR-204-3p
- hsa-miR-4673
- hsa-miR-520b-3p
- hsa-miR-506-3p
- hsa-miR-320e
- hsa-miR-302f
- hsa-miR-4269
- hsa-miR-302c-3p
- hsa-miR-573
- hsa-miR-4728-3p
- hsa-miR-4775
- hsa-miR-548w
- hsa-miR-762
- hsa-miR-3681-3p
- hsa-miR-2054
- hsa-miR-4476
- hsa-miR-15b-5p
- hsa-miR-5586-3p
- hsa-miR-136-3p
- hsa-miR-5011-3p
- hsa-miR-4769-3p
- hsa-miR-3978
- hsa-miR-3606-3p
- hsa-miR-600
- hsa-miR-4719
- hsa-miR-4303
- hsa-miR-3685
- hsa-miR-138-1-3p
- hsa-miR-654-3p
- hsa-miR-766-3p
- hsa-miR-6133
- hsa-miR-320b
- hsa-miR-4712-5p
- hsa-miR-6127
- hsa-miR-628-5p
- hsa-miR-320c
- hsa-miR-4644
- hsa-miR-140-3p
- hsa-miR-4667-3p
- hsa-miR-635
- hsa-miR-3926
- hsa-miR-4539
- hsa-miR-892c-3p
- hsa-miR-4703-3p
- hsa-miR-21-3p
- hsa-miR-3182
- hsa-miR-3916
- hsa-miR-3922-3p
- hsa-miR-96-5p
- hsa-miR-301b-3p
- hsa-miR-613
- hsa-miR-4668-3p
- hsa-miR-4723-3p
- hsa-miR-577
- hsa-miR-3918

microRNA set: CTA-204B4.6
